# HIST1H2AD

Organism: Homo sapiens
Source: Harmonizome dataset NURSA Protein-Protein Interactions
Set type: interacting protein
Association: protein-protein associations by co-occurrence of proteins in complexes recovered using IP-MS
Measurement: protein complex by immuno-precipitation followed by mass spectrometry

histone cluster 1, H2ad. Histones are basic nuclear proteins that are responsible for the nucleosome structure of the chromosomal fiber in eukaryotes. This structure consists of approximately 146 bp of DNA wrapped around a nucleosome, an octamer composed of pairs of each of the four core histones (H2A, H2B, H3, and H4). The chromatin fiber is further compacted through the interaction of a linker histone, H1, with the DNA between the nucleosomes to form higher order chromatin structures. This gene is intronless and encodes a member of the histone H2A family. Transcripts from this gene lack polyA tails; instead, they contain a palindromic termination element. This gene is found in the large histone gene cluster on chromosome 6p22-p21.3. [provided by RefSeq, Jul 2008] (NCBI Entrez Gene Database, 3013)

Genes (1):
UBQLN4

Link: http://www.ncbi.nlm.nih.gov/gene/3013
